Organism: Drosophila melanogaster
Source: GTRD 18.06
Method: at least one ChIP-seq meta-cluster of the factor in the promoter, -1000 to +100 bp from the transcription start site

Bound genes (806):
4E-T, AANATL7, Aatf, Abcd1, abs, achi, Acsf2, Acsl, Acyp2, Adk2, Afti, AGO3, AkhR, Aldh7A1, Alg-2, alpha-Cat, alpha-Est10, alt, amon, Ank, Ank2, anne, apolpp, apt, Arf4,
ArgRS-m, Arl4, Arms, Asator, asRNA:CR43425, asRNA:CR44031, asRNA:CR44114, asRNA:CR44512, asRNA:CR44724, asRNA:CR44982, asRNA:CR44992, asRNA:CR45481, asRNA:CR45663, asRNA:CR45714, asRNA:CR46005, Atf6, ATP8B, Atpalpha, ATPsynB, ATPsynbeta, ATPsynC, ATPsynE, Atxn7, B52, bbg,
bbx, BCAS2, BckdhB, bdwf, ben, Bet3, beta-PheRS, bib, Brca2, bru2, bs, btsz, Bug22, c(3)G, Ca-alpha1T, Cadps, Cals, CaMKI, CaMKII, capu, CBP, Cdk1, CenG1A, Cerk, CG10332,
CG10395, CG10417, CG10465, CG10527, CG10747, CG11044, CG11050, CG11076, CG11360, CG1142, CG11608, CG11714, CG11882, CG11883, CG11892, CG12054, CG12057, CG12075, CG12115, CG12237, CG12480, CG12547, CG12567, CG12768, CG12851,
CG13038, CG13045, CG13058, CG13077, CG13151, CG13248, CG13252, CG1344, CG13501, CG13707, CG13970, CG13994, CG14085, CG1416, CG14464, CG14606, CG14609, CG14621, CG14641, CG14647, CG14762, CG14795, CG14965, CG15209, CG15514,
CG15629, CG15754, CG15894, CG15916, CG16762, CG16956, CG17075, CG17145, CG17375, CG17486, CG17490, CG17493, CG17528, CG17544, CG17570, CG17683, CG17778, CG17883, CG17896, CG1812, CG18428, CG18622, CG18809, CG1998, CG2258,
CG2698, CG2790, CG2816, CG2930, CG2993, CG3009, CG30159, CG30283, CG30377, CG30411, CG3104, CG3107, CG31174, CG31431, CG31522, CG31601, CG31626, CG31821, CG3198, CG31998, CG32017, CG32115, CG32267, CG32301, CG32440,
CG32547, CG32767, CG33111, CG33169, CG33170, CG33217, CG33281, CG33307, CG33453, CG3348, CG33494, CG3376, CG33932, CG34005, CG34056, CG34210, CG34284, CG34299, CG34417, CG3588, CG3603, CG3626, CG3651, CG3764, CG3776,
CG3808, CG3902, CG3918, CG40045, CG40191, CG40228, CG40439, CG40472, CG41099, CG41128, CG41378, CG42340, CG42496, CG42497, CG42524, CG4259, CG42711, CG42714, CG42784, CG42815, CG4294, CG43316, CG43693, CG43850, CG4459,
CG4476, CG45079, CG4586, CG4598, CG4612, CG46320, CG4829, CG4927, CG4972, CG5056, CG5273, CG5446, CG5535, CG5541, CG5611, CG5639, CG5674, CG5676, CG5697, CG5708, CG5767, CG5810, CG5885, CG6023, CG6073,
CG6415, CG6421, CG6428, CG6429, CG6878, CG6933, CG6966, CG7049, CG7330, CG7460, CG7530, CG7582, CG7601, CG7694, CG7768, CG8032, CG8034, CG8051, CG8249, CG8306, CG8661, CG9498, CG9577, CG9837, CG9853,
CG9992, chas, cher, Chi, chn, CIA30, cib, CkIIalpha, Clamp, Cln7, ClpP, cnc, cno, Cnx99A, COX5A, COX6B, COX7AL2, cpo, CR40190, CR43142, CR43361, CR45033, Crk, crol, crp,
CSN8, cta, CtsL4, CycD, CycK, Cyp1, Cyp6a15Psi, Cyt-b5, d4, Dap160, Dbp80, dco, Desat1, Dgkepsilon, Dhdds, dia, didum, dikar, dlg1, dnc, dome, Dp1, dpa, Dph4, Dpm3,
dpr20, Drat, Drip, Drsl6, Dyrk3, Dys, E(bx), E(spl)mbeta-HLH, E2f1, Eb1, eEF1alpha1, eEF1delta, eEF5, eff, Eglp1, egr, eIF4B, eIF4EHP, eIF4G1, eIF4G2, EloB, emp, en, enok, Eph,
Ephrin, eRF3, esn, ey, Fas2, Fatp3, FBgn0003328, FBgn0003926, FBgn0039177, FBgn0039959, FBgn0040813, FBgn0044510, FBgn0058178, FBgn0259979, FBgn0260441, FBgn0261014, FBgn0265180, FBgn0265191, Fis1, Fkbp12, Fmr1, for, fray, fs(1)h, Fuca,
Fur2, Gabat, Galphai, Gdap2, gek, Gen, Gga, GILT2, glo, GLS, Glyp, Gp150, Gprk1, Gr32a, Graf, GramD1B, Gs2, gukh, gus, gw, Gyc89Db, Gycalpha99B, Gyf, Haspin, Hcf,
Hers, Hexo2, hiw, Hmgcr, HmgZ, Hnf4, hoe2, Hr39, Hrb87F, hrm, Hs3st-A, Hsc70-4, Hsp83, Idua, Ih, IM18, imd, inc, IntS12, IntS3, Inx5, Ip259, Irc, ITP, jvl,
Kah, Kank, Karl, kay, Kebab, Kif3C, Kmn2, kst, l(1)G0320, l(2)gl, Lac, Lamp1, Lcp2, Lcp3, Lectin-galC1, Lerp, Liprin-gamma, lncRNA:CR30055, lncRNA:CR31840, lncRNA:CR33218, lncRNA:CR41257, lncRNA:CR42646, lncRNA:CR42657, lncRNA:CR42794, lncRNA:CR43242,
lncRNA:CR43256, lncRNA:CR43399, lncRNA:CR43643, lncRNA:CR43700, lncRNA:CR43765, lncRNA:CR43911, lncRNA:CR43945, lncRNA:CR44146, lncRNA:CR44315, lncRNA:CR44440, lncRNA:CR44441, lncRNA:CR44503, lncRNA:CR44619, lncRNA:CR44651, lncRNA:CR44809, lncRNA:CR44814, lncRNA:CR44865, lncRNA:CR45119, lncRNA:CR45181, lncRNA:CR45201, lncRNA:CR45297, lncRNA:CR45298, lncRNA:CR45472, lncRNA:CR45585, lncRNA:CR45643,
lncRNA:CR46257, lncRNA:CR46258, lncRNA:CR46268, lncRNA:yar, LRR, lt, LysB, Mad, Maf1, mam, MAN1, mbl, Mcad, Mcm2, Mcm6, me31B, Mec2, MED21, MED26, Megf8, mei-W68, Mes2, MFS10, MFS14, MFS17,
milt, mir-303, mir-34, mir-4949, mir-4981, mir-4985, mir-9378, mir-982, mle, Mmp1, Moe, Mpcp2, mrj, mRpL3, mRpS23, mRpS7, MSBP, mt:ATPase6, mt:CoIII, mt:ND5, mt:tRNA:His-GTG, mt:tRNA:Phe-GAA, mthl1, mthl14, mthl15,
Mtl, mts, myo, mys, NaCP60E, Nadk1a, nan, ND-49, ND-51, ND-AGGG, ND-B18, ND-B8, Nedd4, nej, Nelf-E, Nepl19, Nepl20, Nepl8, Nf-YA, Nipped-A, Nipped-B, NK7.1, nod, nolo, nonA,
Not1, Not3, Np, Npc1a, nrv1, Nrx-1, Nuak, Nubpl, nuf, Oatp58Dc, Obp56b, Obp99b, Or59a, Orct2, org-1, Osi2, OtopLa, OtopLb, ova, ox, p, P5cr-2, Pal2, pan, par-1,
Parp1, path, Patr-1, Pax, Pcyt1, Pde6, Pde8, Pgant9, Pglym78, ph-d, Phf7, pho, pie, pip, PIP4K, pkaap, Pkc98E, PlexA, PlexB, PMCA, Polr2I, Ppcdc, Pph13, ppk29, prage,
PRAS40, pre-mod(mdg4)-AB, pre-mod(mdg4)-AD, pre-mod(mdg4)-AE, pre-mod(mdg4)-C, pre-mod(mdg4)-E, pre-mod(mdg4)-U, pre-mod(mdg4)-V, pre-mod(mdg4)-W, pre-mod(mdg4)-X, pre-mod(mdg4)-Y, Prosalpha6, ps, Pten, pths, Ptp69D, Ptpmeg2, Ptth, pum, Pyroxd1, RabGGTa, Rack1, Rad23, Ranbp16, Rap2l,
rdgC, Ref1, Reph, REPTOR-BP, Rh5, rho-6, RhoGAP19D, RhoGEF3, Ripalpha, rl, RNASEK, Rnf11, ro, RPA1, RpL10, RpL12, RpL13A, RpL14, RpL15, RpL19, RpL21, RpL23A, RpL26, RpL36A, RpL38,
RpL39, RpL4, RpL41, RpL5, RpL7, Rpn8, Rpn9, Rpp20, RpS13, RpS14a, RpS15, RpS16, RpS21, RpS27A, RpS28b, RpS3, RpS3A, RpS8, Rsf1, sals, Samuel, Sar1, SC35, scaRNA:MeU1b-A234, scny,
sd, Sdb, Sec61beta, Sec61gamma, Secp43, sei, Set1, Set2, Setd3, Sf3a1, Sfxn2, sgll, Sgs1, shn, Shrm, sif, Sin3A, sky, Slip1, Slmap, SLO2, sls, Slu7, sm, smash,
SmD1, snoRNA:Me18S-A469, snoRNA:Me18S-C419, snoRNA:Me28S-A774a, snoRNA:Me28S-A774b, snoRNA:Me28S-G2173, snoRNA:Me28S-U2134a, snoRNA:Me28S-U2134b, snoRNA:Or-CD8, snoRNA:Psi28S-1175a, snoRNA:Psi28S-2648, snoRNA:U49:66Da, snoRNA:U49:66Db, snRNA:U4:39B, snRNP-U1-70K, snRNP-U1-C, SNRPG, Snx3, solo, sowah, Sox102F, SP1173, SP2353, Spec2, Spf30,
Spf45, spir, Spn, spn-B, SppL, Sptr, Sqor, Src42A, Srg3, Srp14, Srp54k, Sry-delta, SsRbeta, step, Stlk, Su(fu), su(r), Su(var)2-HP2, Svil, sxc, Syx4, T48, Tapdelta, tara, Tb,
tefu, TfIIB, TfIIFbeta, TfIIS, THADA, Thor, Tif-IA, Tim10, Tim17b, Tim23, Tob, toc, Tom20, Treh, Trm1, tRNA:Ile-AAT-1-9, tRNA:Leu-CAA-2-3, tRNA:Leu-TAG-1-1, tRNA:Leu-TAG-1-2, tRNA:Pro-TGG-1-5, Tsp29Fb, Tsp42Ed, Tsp42Ee, Tsp42El, Tsp5D,
Tsp96F, tsr, Ttd14, tun, Ubqn, Ugt303B2, Ugt316A1, unc-13, unc-5, upd2, UQCR-11, ush, Usp14, vari, vas, Vha100-2, Vha55, Vha68-2, vlc, Vps11, vri, vtd, WASp, Wdfy2, wgn,
wtrw, Yeti, yin, yps, Zip102B, Zyx

Factor: Hmr (Hybrid male rescue)
